# beta-glucuronidase activity

Organism: Gallus gallus
Source: Gene Ontology annotations
Aspect: molecular function
Evidence codes: IBA biological aspect of ancestor; IEA electronic annotation

Catalysis of the reaction: a beta-D-glucuronoside + H2O = an alcohol + D-glucuronate.

Genes annotated directly (2):
- GUSB (glucuronidase beta): enables, IEA; IBA
- KL (klotho): enables, IEA

Identifier: GO:0004566
Parent terms: is a glucuronidase activity
